iModulon: EvgA iModulon
Species: Escherichia coli K-12 MG1655
Database: iModulonDB, dataset precise815
Regulator: EvgA
Category: Membrane Homeostasis
Overlap with the known regulon: precision 75%, recall 71%
Method: independent component analysis of an RNA expression compendium
Expression variance explained: 0.21%

Member genes:
- narU (b1469): nitrate/nitrite transporter NarU [Inorganic ion transport and metabolism]
- ydeO (b1499): DNA-binding transcriptional dual regulator YdeO [Transcription]
- safA (b1500): two-component system connector SafA
- ydeP (b1501): putative oxidoreductase YdeP [Energy production and conversion]
- asr (b1597): acid shock protein
- ogrK (b2082): prophage P2 late control protein OgrK [Transcription]
- yegZ (b2083): phage protein D [Function unknown]
- yegR (b2085): uncharacterized protein YegR
- emrY (b2367): tripartite efflux pump membrane subunit EmrY [Amino acid transport and metabolism]
- emrK (b2368): tripartite efflux pump membrane fusion protein EmrK [Defense mechanisms]
- yfdE (b2371): acetyl-CoA:oxalate CoA-transferase [Energy production and conversion]
- yfdV (b2372): putative transport protein YfdV [Intracellular trafficking, secretion, and vesicular transport]
- oxc (b2373): oxalyl-CoA decarboxylase [Amino acid transport and metabolism]
- frc (b2374): formyl-CoA transferase [Energy production and conversion]
- yfdX (b2375): protein YfdX [Function unknown]
- ypdI (b2376): colanic acid synthesis putative lipoprotein YpdI
